amyotrophic lateral sclerosis type 28
Xenopus laevis, Alliance of Genome Resources disease annotations

An amyotrophic lateral sclerosis that is characterized by adult onset of slowly progressive limb muscle weakness and atrophy resulting in gait difficulties, loss of ambulation, and distal upper limb weakness and that has material basis in a heterozygous trinucleotide repeat expansion (CGG) in the 5-prime untranslated region of the LRP12 gene on chromosome 8q22.

Identifier: DOID:0081382
Synonyms: ALS28; amyotrophic lateral sclerosis 28
Parent terms: is a autosomal dominant disease; is a amyotrophic lateral sclerosis
Evidence codes: IEA electronic annotation

Associated genes (2):
- lrp12.L (LDL receptor related protein 12 L homeolog): implicated via orthology, IEA based on LRP12 (Hsa)
- lrp12.S (LDL receptor related protein 12 S homeolog): implicated via orthology, IEA based on LRP12 (Hsa)
